Phenotype: Decreased movement range in interphalangeal joints
Species: Homo sapiens
Database: Human Phenotype Ontology gene annotations
Identifier: HP:0006203
Synonyms: Decreased range of movement range in hinge joints
Parent terms: is a Limitation of joint mobility; is a Decreased finger mobility

Genes with this phenotype in their diseases (3):
- KRT1 (keratin 1): KRT1-related diffuse nonepidermolytic keratoderma (ORPHA:530838, occasional)
- HNRNPDL (heterogeneous nuclear ribonucleoprotein D like): autosomal dominant limb-girdle muscular dystrophy type 1G (OMIM:609115)
- GNPTAB (N-acetylglucosamine-1-phosphate transferase subunits alpha and beta): Mucolipidosis type II (ORPHA:576, occasional)
